Disease: complement factor I deficiency
Species: Homo sapiens
Database: Rat Genome Database disease ontology annotations
Description: A complement deficiency that is characterized by recurrent pyogenic bacterial infections that is the result of complement component 3 deficiency.
Identifier: DOID:0050419
Synonyms: C3G2; C3 glomerulopathy 2; C3 inactivator deficiency; CFID; complement component 3 inactivator deficiency
Parent terms: is a complement deficiency
Evidence codes: EXP inferred from experiment; IAGP association of genotype and phenotype

Genes annotated directly (1):
- CFI (complement factor I): EXP from CTD; IAGP from ClinVar; IAGP from ClinVar PMID:15917334; 7 more | susceptibility, IAGP from OMIM
